# abolished snRNA 3'-end processing

Organism: Schizosaccharomyces pombe
Source: PomBase single-locus phenotype annotations

A cellular process phenotype observed in the vegetative growth phase of the life cycle in which formation of the mature 3' end of an snRNA molecule is abolished.

Genes whose perturbation gives this phenotype (1):
- snu2 (ncRNA): snu2-M1 (nucleotide_mutation, Not assayed or wild type, gel electrophoresis) PMID:10445882; snu2-M3 (nucleotide_mutation, Not assayed or wild type, gel electrophoresis) PMID:10445882; snu2-M2 (nucleotide_mutation, Not assayed or wild type, gel electrophoresis) PMID:10445882

Identifier: FYPO:0003597
Synonyms: abolished snRNA 3'-end processing during vegetative growth; snRNA 3'-end processing abolished
Parent terms: is a abnormal snRNA 3'-end processing
